# collagen type X trimer

Organism: Mus musculus
Source: Gene Ontology annotations
Aspect: cellular component
Evidence codes: IBA biological aspect of ancestor; ISO sequence orthology

A collagen homotrimer of alpha1(X) chains; type X collagen triple helices form hexagonal networks (sheets).

Genes annotated directly (1):
- Col10a1 (collagen, type X, alpha 1): part of, IBA; ISO

Identifier: GO:0005599
Parent terms: is a network-forming collagen trimer; part of hexagonal collagen network
